Gene list: TG(18:1(9Z)/22:2(13Z,16Z)/20:3n6)
Species: Homo sapiens
Database: Harmonizome dataset HMDB Metabolites of Enzymes
Link: http://www.hmdb.ca/metabolites/HMDB50109
Set type: metabolite
Association: protein-metabolite associations by manual literature curation
Measurement: association by literature curation

Genes (34):
APOA1, APOA4, APOA5, APOB, APOC3, APOE, CD36, CEL, CES1, CETP, CPT1A, CPT1B, CPT2, DGAT1, DGAT2, LIPA, LIPC, LIPE, LIPF, LIPG, LPL, MGLL, MOGAT1, MOGAT2, MOGAT3,
MTTP, P4HB, PLB1, PNLIP, PNLIPRP1, PNLIPRP2, PNPLA3, PNPLA4, SLC27A1
